# acid pH resistance: increased

Organism: Saccharomyces cerevisiae S288C
Source: Saccharomyces Genome Database phenotype annotations

The level of resistance to acidic pH.

Genes whose perturbation gives this phenotype (27):
- EFT2 (elongation factor 2): reduction of function, systematic mutation set, pH 4 PMID:34663920
- PTK2 (protein kinase PTK2): reduction of function, systematic mutation set, pH 4 PMID:34663920
- VMA2 (H(+)-transporting V1 sector ATPase subunit B): reduction of function, systematic mutation set, pH 4 PMID:34663920
- RPA43 (DNA-directed RNA polymerase I subunit RPA43): reduction of function, systematic mutation set, pH 4 PMID:34663920
- PHO23 (Pho23p): reduction of function, systematic mutation set, pH 4 PMID:34663920
- NVJ2 (Nvj2p): reduction of function, systematic mutation set, pH 4 PMID:34663920
- SLA1 (cytoskeletal protein-binding protein SLA1): reduction of function, systematic mutation set, pH 4 PMID:34663920
- SIC1 (cyclin-dependent protein serine/threonine kinase inhibiting protein SIC1): reduction of function, systematic mutation set, pH 4 PMID:34663920
- MIG1 (transcription factor MIG1): null, classical genetics PMID:29876685
- SQS1 (Sqs1p): reduction of function, systematic mutation set, pH 4 PMID:34663920
- ASH1 (DNA-binding transcription repressor ASH1): overexpression, systematic mutation set, pH 4, abrogates toxicity PMID:27693355
- SKY1 (serine/threonine protein kinase SKY1): reduction of function, systematic mutation set, pH 4 PMID:34663920
- CCT7 (chaperonin-containing T-complex subunit CCT7): reduction of function, classical genetics, growth is better than wt at pH4 PMID:34047865
- PRR2 (serine/threonine protein kinase PRR2): overexpression, systematic mutation set, pH 4, abrogates toxicity PMID:27693355
- SAT4 (serine/threonine protein kinase SAT4): reduction of function, systematic mutation set, pH 4 PMID:34663920
- PIL1 (lipid-binding protein PIL1): reduction of function, systematic mutation set, pH 4 PMID:34663920
- RPS8B (40S ribosomal protein eS8 RPS8B): overexpression, systematic mutation set, pH 4, abrogates toxicity PMID:27693355
- GAS1 (1,3-beta-glucanosyltransferase GAS1): reduction of function, classical genetics, pH 2.1 PMID:34915919
- RPL19A (60S ribosomal protein eL19 RPL19A): overexpression, systematic mutation set, pH 4, abrogates toxicity PMID:27693355
- HMG1 (hydroxymethylglutaryl-CoA reductase (NADPH) HMG1): reduction of function, systematic mutation set, pH 4 PMID:34663920
- BRE2 (Bre2p): overexpression, systematic mutation set, pH 4, abrogates toxicity PMID:27693355
- SAC3 (Sac3p): overexpression, systematic mutation set, pH 4, abrogates toxicity PMID:27693355
- BRF1 (transcription factor TFIIIB subunit BRF1): overexpression, systematic mutation set, pH 4, abrogates toxicity PMID:27693355
- GLO3 (ADP-ribosylation factor GTPase-activating protein): reduction of function, systematic mutation set, pH 4 PMID:34663920
- RPC53 (DNA-directed RNA polymerase III subunit C53): reduction of function, systematic mutation set, pH 4 PMID:34663920
- TMA19 (Tma19p): reduction of function, systematic mutation set, pH 4 PMID:34663920
- PRR1 (serine/threonine protein kinase PRR1): overexpression, systematic mutation set, pH 4, abrogates toxicity PMID:27693355

Further genes annotated to more specific terms (5):
TSA1, SCH9, HAA1, GAL11, CKA1

Child terms with annotated genes: acid pH resistance: increased (acetic acid) (4); acid pH resistance: increased (sodium citrate) (1)
